muscle cell of ventral acute muscle 3
Drosophila melanogaster, Alliance of Genome Resources curated wild-type expression

Any muscle cell (FBbt:00005074) that is part of some ventral acute muscle 3 (FBbt:00058426).

Identifier: FBbt:00000597
Synonyms: muscle cell of A1-7 ventral acute muscle 3; muscle cell of abdominal ventral acute muscle 3; muscle cell of muscle 29; muscle cell of muscle 29 - ventral external oblique; muscle cell of ventral superficial 1; VA3 cell
Parent terms: is a A1-7 ventral acute muscle cell; part of ventral acute muscle 3
Child terms with annotated genes: muscle cell of abdominal 1 ventral acute muscle 3 (2); muscle cell of abdominal 2 ventral acute muscle 3 (2); muscle cell of abdominal 7 ventral acute muscle 3 (2)

Genes expressed here (2):
- bon (bonus): (third instar larval stage, in situ reporter)
- Poxm (Pox meso): (embryonic stage 16, in situ reporter) PMID:17942482

Further genes annotated to more specific terms (3):
ap Con mtSSB
